Organism: Mus musculus
Source: MSigDB 2026.2.Mm, Mammalian Phenotype Ontology

Members (6):
- Akap4 (A kinase anchor protein 4)
- Ddhd1 (DDHD domain containing 1)
- Gk2 (glycerol kinase 2)
- Gykl1 (glycerol kinase-like 1)
- Selenop (selenoprotein P)
- Vdac3 (voltage-dependent anion channel 3)

Gene set: MP_ABNORMAL_SPERM_MITOCHONDRIAL_SHEATH_SIZE
anomaly in the size of the sperm mitochondrial sheath
Exact source: MP:0014462
